Organism: Drosophila melanogaster
Source: FlyEnrichr library GO Biological Process 2018
Set type: genes annotated to a Gene Ontology biological process

Genes (11):
- COX7AL2 (Cytochrome c oxidase subunit 7A-like 2)
- Ets97D (Ets at 97D)
- dj-1beta (dj-1beta)
- bsf (bicoid stability factor)
- COX7A (Cytochrome c oxidase subunit 7A)
- srl (spargel)
- Pgk (Phosphoglycerate kinase)
- Tspo (Translocator protein)
- COX7AL (Cytochrome c oxidase subunit 7A-like)
- Lrpprc2 (Leucine-rich pentatricopeptide repeat containing 2)
- CG9961 (uncharacterized protein)

Gene list: regulation of oxidative phosphorylation (GO:0002082)
